Organism: Homo sapiens
Source: Enrichr library ENCODE Histone Modifications 2015 (part 2 of 2)
Set type: genes marked by a histone modification in a cell type, from ChIP-seq
Resource: http://genome.ucsc.edu/ENCODE/downloads.html

Genes, continued:
MCOLN3, MCPH1, MCRS1, MCTP1, MDGA1, MDH1, ME1, MEA1, MED11, MED14, MED22, MED24, MED28, MED7, MED8, MEGF8, MEGF9, MEIG1, MEIOC, MEIS1, MEIS2, MEIS3, MELK, MELTF, MESP2,
METAP1D, METRNL, METTL18, METTL21A, METTL23, METTL26, METTL27, METTL5, MEX3A, MFAP3, MFSD1, MFSD2B, MFSD6, MGAT4A, MGAT5B, MGC16275, MGP, MIA3, MIAT, MICAL1, MICOS13, MICU3, MIDEAS, MIER2, MIF4GD,
MINAR1, MIOS, MIPOL1, MIR1204, MIR125B1, MIR1292, MIR132, MIR1470, MIR1539, MIR203A, MIR21, MIR210HG, MIR2117, MIR212, MIR3165, MIR330, MIR3655, MIR3656, MIR365A, MIR3661, MIR3678, MIR3936HG, MIR4258, MIR4449, MIR4453,
MIR4469, MIR4479, MIR4492, MIR4505, MIR4520-1, MIR4521, MIR4530, MIR4638, MIR4645, MIR4664, MIR4683, MIR4707, MIR4738, MIR4754, MIR4783, MIR4787, MIR484, MIR564, MIR574, MIR611, MIR638, MIR647, MIR760, MIR92B, MIR933,
MIRLET7I, MIS18BP1, MISO1, MITF, MIXL1, MKS1, MKX, MLF2, MLPH, MLST8, MMAA, MMACHC, MMP7, MMUT, MN1, MNS1, MOAP1, MOB2, MOCS2, MOGAT1, MOGS, MON1A, MORN2, MORN5, MOV10,
MPDU1, MPP2, MPST, MPV17L, MPV17L2, MPZL3, MRE11, MRM2, MRM3, MRNIP, MROH8, MRPL2, MRPL20, MRPL28, MRPL30, MRPL38, MRPL4, MRPL45, MRPL46, MRPL47, MRPL48, MRPL49, MRPL53, MRPL55, MRPL9,
MRPS11, MRPS12, MRPS18C, MRPS23, MRPS27, MRPS28, MRPS7, MRRF, MRTFA, MSANTD4, MSH3, MT1F, MT1M, MT3, MTARC2, MTBP, MTERF4, MTFR2, MTHFS, MTHFSD, MTIF2, MTIF3, MTMR4, MTMR7, MTNR1A,
MTNR1B, MTREX, MTRFR, MTUS1, MTX1, MVB12A, MX1, MYB, MYCBP, MYCBP2, MYH7B, MYL6B, MYO1D, MYO9B, MYRIP, MYZAP, MZT1, MZT2A, MZT2B, N4BP2L1, NAA15, NAA38, NAA40, NAA50, NAA60,
NAA80, NAALAD2, NACA, NAGA, NALCN, NAP1L1, NAP1L3, NAP1L4, NAPEPLD, NAT14, NATD1, NBPF1, NCAM1, NCAM2, NCAPD2, NCAPH2, NCKAP5, NCKAP5L, NCOA7, NDC1, NDP, NDUFA11, NDUFA2, NDUFA9, NDUFAF1,
NDUFAF2, NDUFAF3, NDUFAF8, NDUFB9, NDUFS8, NEBL, NECAB1, NECAP1, NECTIN3, NEK8, NELFA, NEMP2, NEO1, NEURL1B, NEURL2, NEURL3, NEUROG1, NFATC2, NFE2, NFE2L3, NFKB1, NFKBIB, NFS1, NGLY1, NHLRC1,
NHSL2, NICN1, NICOL1, NIPA1, NIPAL2, NIPSNAP1, NIPSNAP3B, NIT1, NKAPL, NKD1, NKIRAS2, NKRF, NKX2-6, NMB, NME3, NME4, NME6, NMRAL2P, NMRK1, NMT1, NMU, NMUR1, NODAL, NOG, NOL3,
NOL4L, NONO, NOS1AP, NOTCH2NLA, NOVA1, NPAS3, NPAT, NPBWR1, NPC1, NPDC1, NPEPPS, NPHP1, NPHP3-AS1, NPL, NPR1, NPR3, NPRL2, NPTX1, NPY1R, NQO2, NR2C2, NR2F6, NRG4, NRK, NRM,
NRN1, NSL1, NSMAF, NSMCE1, NT5C1A, NT5C3A, NTF3, NTN4, NTRK3, NTSR2, NUCB1, NUCB2, NUDCD1, NUDT1, NUDT16, NUDT16L2P, NUDT17, NUDT18, NUDT19, NUDT21, NUDT5, NUDT6, NUDT9, NUP153, NUP160,
NUP188, NUP42, NUP62, NUP85, NUP88, NUP93, NWD1, NXPH2, OASL, OBSL1, OCEL1, ODC1, OFD1, OGFOD3, OGFR, OLFML2A, ONECUT2, OPHN1, ORAI1, ORAI2, ORC1, ORC4, OSCP1, OSR2, OTULIN,
OVOL2, OXGR1, OXLD1, OXSM, P2RX5, P2RX5-TAX1BP3, P2RX6, P2RY1, P2RY6, P3H3, PABPC3, PACS2, PACSIN1, PADI2, PAF1, PAGR1, PAIP1, PALB2, PALS2, PAM, PAMR1, PAN2, PAN3-AS1, PANK1, PANK4,
PANX2, PAQR5, PARD6B, PARK7, PARP16, PARP3, PARPBP, PARVA, PASK, PATJ, PATZ1, PAXIP1, PBDC1, PBX4, PBXIP1, PC, PCBD1, PCBD2, PCDH10, PCDH17, PCDH18, PCDH19, PCDH7, PCDH9, PCDHA13,
PCDHA3, PCDHAC1, PCDHB14, PCDHB15, PCDHB3, PCDHB6, PCDHGA1, PCDHGA3, PCDHGA4, PCDHGA6, PCDHGA7, PCDHGB2, PCDHGB3, PCDHGB4, PCDHGB5, PCDHGB7, PCOLCE2, PCYOX1, PDAP1, PDCD11, PDE1B, PDE7A, PDE8A, PDE9A, PDGFRB,
PDIA3, PDIA5, PDK4, PDX1, PDXDC2P, PECR, PEF1, PELI2, PELP1, PEMT, PER2, PER3, PES1, PEX11A, PEX11B, PEX11G, PEX12, PEX14, PFDN2, PFDN4, PFKFB4, PFKM, PFN4, PGAM1, PGAP3,
PGLS, PGM5, PGM5P2, PGP, PHB1, PHC1, PHF11, PHF21A, PHF24, PHF8, PHKA1, PHKA2, PHKB, PHOSPHO1, PHOSPHO2, PHOSPHO2-KLHL23, PHPT1, PHYHIPL, PI4K2A, PI4KA, PIANP, PIAS3, PIAS4, PIEZO1, PIGB,
PIGK, PIGS, PIGT, PIGV, PIGX, PIK3R5, PILRB, PIM3, PIMREG, PIP4K2B, PIP5KL1, PIR, PITPNC1, PITX1, PITX3, PJVK, PKDCC, PKHD1L1, PKIA, PKIG, PKN3, PLA2G15, PLA2R1, PLAA, PLAAT1,
PLAAT5, PLAC8, PLAG1, PLCB1, PLCB4, PLCD4, PLCE1, PLCL1, PLCL2, PLCXD3, PLD2, PLD5, PLEKHA2, PLEKHA3, PLEKHB2, PLEKHH1, PLEKHM1P1, PLEKHO1, PLIN2, PLLP, PLOD2, PLOD3, PLPP3, PLPPR1, PLS1,
PLXNC1, PMPCA, PMS1, PMVK, PNLIPRP3, PNO1, PNPLA7, POC1A, POC1B, POC1B-GALNT4, PODXL, POF1B, POFUT2, POGK, POLD4, POLDIP2, POLE4, POLG, POLR1B, POLR1H, POLR2J, POLR3F, POLR3K, POMP, POMT2,
POP4, POP5, POU2AF3, POU4F1, PPARGC1A, PPDPF, PPFIA3, PPFIBP2, PPIL1, PPIL3, PPM1H, PPM1J, PPM1L, PPM1M, PPP1R12A, PPP1R14A, PPP1R37, PPP1R3C, PPP1R3G, PPP1R42, PPP1R9A, PPP1R9B, PPP2R3B, PPP2R3C, PPP2R5A,
PPP2R5C, PPP3R1, PPP4C, PPP4R2, PPP6R2, PPP6R3, PPT1, PPWD1, PRDM10-DT, PRDM2, PRECSIT, PREPL, PRICKLE2, PRIM2, PRKAA2, PRKACA, PRKACB, PRKAR1B, PRKAR2B, PRKCA, PRKCE, PRKCQ, PRMT6, PRORP, PRORSD1P,
PROSER2, PROX1, PRPF31, PRPF38A, PRPF4, PRPF40B, PRR14, PRR19, PRR29, PRRT1, PRSS21, PRSS22, PRSS23, PRSS35, PRTFDC1, PRXL2C, PSCA, PSD2, PSEN2, PSENEN, PSMA3-AS1, PSMA5, PSMA8, PSMB2, PSMB5,
PSMC4, PSMC5, PSMD1, PSMD13, PSMD14, PSMD5, PSMD6, PSME1, PSMG3-AS1, PTBP2, PTCHD4, PTDSS2, PTER, PTGES2, PTGFR, PTGFRN, PTGR2, PTGR3, PTK2B, PTMA, PTMS, PTPMT1, PTPN11, PTPN18, PTPN21,
PTPN23, PTPN3, PTPRD, PUS3, PXT1, PXYLP1, PYCR1, PYGO1, PYGO2, QDPR, QKI, QNG1, QRFPR, R3HDM1, R3HDM4, RAB11FIP1, RAB11FIP3, RAB12, RAB13, RAB15, RAB19, RAB1B, RAB23, RAB25, RAB27B,
RAB2B, RAB33A, RAB33B, RAB3B, RAB3C, RAB3IL1, RAB40C, RAB5B, RAB6B, RABEP2, RABEPK, RAC1, RAC3, RAD1, RAD17, RAD21L1, RAD51AP1, RAD51AP2, RAD9A, RAET1G, RAET1K, RAET1L, RAI1, RALGAPA1, RALGAPB,
RALYL, RAMP2, RANBP1, RANBP3, RANBP9, RAP2A, RAPGEF3, RAPGEF5, RARA, RARB, RASA2, RASD1, RASGRF2, RASL10B, RASL11B, RASSF10, RASSF2, RASSF4, RASSF5, RAVER1, RAVER2, RAX, RBFA, RBKS, RBM24,
RBM4B, RBM7, RBMS2, RBMS3, RCAN1, RCE1, RCOR2, RDH13, RECQL4, REEP3, REL-DT, RELB, RELL2, REPIN1, REREP3, RESF1, RETREG3, REV1, RFC2, RFC4, RFNG, RFWD3, RFX6, RFX7, RGL1,
RGS7, RHBG, RHEB, RHOB, RHOBTB1, RHOBTB2, RHOC, RHOQ, RHPN1, RIBC1, RIC3, RIC8A, RIC8B, RILPL2, RIMKLA, RIMS1, RIMS2, RIMS3, RIN3, RIPOR1, RIPOR2, RIPPLY3, RIT1, RMND5A, RMND5B,
RNASET2, RNF103-CHMP3, RNF138P1, RNF139, RNF146, RNF152, RNF166, RNF167, RNF181, RNF19B, RNF207, RNF212, RNF214, RNF217-AS1, RNF25, RNF31, RNF32, RNF38, RNF6, RNLS, RNPS1, RO60, ROMO1, ROPN1L, ROR2,
RORB, RPA1, RPAP3, RPF2, RPL15, RPL23AP53, RPL23AP7, RPL23AP82, RPL24, RPL27A, RPL39L, RPP25L, RPP38, RPP38-DT, RPP40, RPRD1A, RPRM, RPS10, RPS10-NUDT3, RPS19, RPS21, RPS25, RPS27L, RPS5, RPS6KB1,
RPS9, RPSA2, RPSAP52, RPUSD1, RRAGC, RRM2, RRM2B, RRP7A, RRP7BP, RRP9, RSAD2, RSPH1, RSPH4A, RSPO3, RSPRY1, RTL5, RTL6, RTL8B, RTN1, RTN4RL1, RUNDC1, RUNDC3B, RUNX1T1, RUSC1-AS1, RUSC2,
RUSF1, RWDD2A, RWDD3, RWDD4, RXFP3, RYBP, RYR3, S100A9, SAMD12, SANBR, SARS2, SASS6, SBF2, SBK1, SBSPON, SCAMP2, SCCPDH, SCG5, SCGN, SCIN, SCN1B, SCN3B, SCN4B, SCN5A, SCN9A,
SCNM1, SCNN1B, SCO1, SCRIB, SCUBE2, SCUBE3, SCYL2, SCYL3, SDC1, SDF2, SDHAP1, SDK1, SEC22C, SEC23A, SEC24B, SEC24C, SELENOF, SELENOH, SEMA4B, SEMA6C, SENP1, SEPSECS, SEPTIN2, SEPTIN7P2, SEPTIN7P9,
SERF2-C15ORF63, SERHL2, SERP2, SERTAD4, SERTAD4-AS1, SESN1, SESTD1, SETBP1, SETD2, SETD4, SETD9, SF3B6, SFI1, SFRP2, SFT2D1, SGIP1, SGMS1, SGMS2, SGO1, SGPP2, SGSM1, SH2B1, SH3BGRL2, SH3GLB1, SHARPIN,
SHE, SHH, SHISA4, SHISA5, SHISAL2A, SHOC2, SHROOM2, SHROOM4, SIAH1, SIAH2, SIDT2, SIGMAR1, SIMC1, SIRAL1, SIRT5, SIX1, SIX4, SKA3, SKIL, SLAIN1, SLAMF7, SLBP, SLC12A2, SLC12A7, SLC12A9,
SLC13A5, SLC16A10, SLC16A12, SLC16A13, SLC16A9, SLC17A5, SLC18B1, SLC19A3, SLC22A16, SLC22A4, SLC24A3, SLC25A14, SLC25A19, SLC25A46, SLC25A5-AS1, SLC25A53, SLC25A6, SLC26A8, SLC27A1, SLC29A4, SLC2A1, SLC2A10, SLC2A13, SLC2A4, SLC2A8,
SLC30A3, SLC30A6, SLC31A1, SLC35A4, SLC35B1, SLC35E2B, SLC35E4, SLC35F5, SLC37A2, SLC38A1, SLC38A12, SLC38A4, SLC39A1, SLC39A8, SLC41A1, SLC43A2, SLC44A3, SLC4A1AP, SLC52A1, SLC52A2, SLC5A6, SLC66A1LP, SLC6A17, SLC6A20, SLC6A4,
SLC6A6, SLC71A2, SLC71A3P, SLC7A2, SLC7A8, SLC9A5, SLC9A7P1, SLCO4C1, SLF2, SLFN12, SLIRP, SLIRP-OT1, SLITRK5, SLX4IP, SMAD3, SMAD6, SMC2, SMC3, SMC6, SMCHD1, SMG7-AS1, SMIM13, SMIM15, SMIM19, SMIM20,
SMIM26, SMIM43, SMPD1, SMURF2, SMYD3, SMYD4, SNAI3-AS1, SNAP25, SNHG4, SNORA14B, SNORA16A, SNORA17B, SNORA21, SNORA26, SNORA48, SNORA50C, SNORA64, SNORA71D, SNORA78, SNORA7A, SNORA84, SNORA9, SNORD104, SNORD12C, SNORD139,
SNORD18A, SNORD1C, SNORD25, SNORD28, SNORD43, SNORD46, SNORD49A, SNORD54, SNORD60, SNORD61, SNORD68, SNORD74, SNORD75, SNORD76, SNORD80, SNRNP200, SNRNP25, SNRPD2, SNRPD3, SNTB1, SNX10, SNX11, SNX17, SNX22, SNX25,
SNX29, SOBP, SORCS1, SORT1, SOWAHA, SOWAHB, SOWAHD, SOX12, SOX14, SOX5, SP1, SP2, SP3, SP5, SPA17, SPAG17, SPAG5, SPAG7, SPATA2, SPATA32, SPATA33, SPATA4, SPATA7, SPATS1, SPATS2,
SPC25, SPDYA, SPEN-AS1, SPG7, SPIRE2, SPMAP1, SPMIP4, SPOCK3, SPP1, SPPL2B, SPRED1, SPRY3, SPRYD3, SPTBN1, SPTLC3, SPTSSA, SPTSSB, SRCAP, SRP72, SRRD, SS18, SS18L1, SSH2, SSR4, ST13,
ST3GAL6, ST6GAL2, ST6GALNAC3, ST6GALNAC4, ST7, ST7-AS1, ST7L, ST8SIA4, ST8SIA6, STAG3L3, STAG3L4, STAMBPL1, STARD8, STC2, STEAP1B, STEAP2, STIP1, STK11IP, STK35, STK36, STK40, STON1, STON1-GTF2A1L, STPG2, STRA13,
STRADB, STRBP, STRIP2, STT3A, STT3B, STUM, STX10, STX11, STX18, STX4, STX7, STX8, STXBP6, SUDS3, SUGP2, SUGT1, SUGT1P1, SULT2B1, SUMO1, SUOX, SUPT16H, SUPT3H, SUPT4H1, SUPT5H, SUPT6H,
SUPT7L, SURF2, SUV39H1, SUV39H2, SUZ12P1, SVIL, SWI5, SWSAP1, SYBU, SYCE2, SYCP2L, SYF2, SYN1, SYN2, SYNC, SYNDIG1, SYNGAP1, SYNGR1, SYNM, SYNPO2, SYPL1, SYPL2, SYT17, SYT7, SYT9,
SYVN1, SZT2, TAB2, TAC1, TACC3, TACR1, TAF10, TAF12, TAF3, TAF4, TAF5L, TAF6, TAF9, TANGO6, TAOK1, TAPBPL, TARBP1, TARS2, TATDN1, TATDN3, TBC1D1, TBC1D19, TBC1D22A, TBC1D30, TBC1D9B,
TBCB, TBCE, TBCK, TBL3, TBX18, TBX2, TBX6, TBXA2R, TCEA1, TCF24, TCF3, TCP11L2, TCTN1, TDP2, TEAD2, TEC, TECPR1, TEDC2, TEF, TEFM, TEKT4P2, TEN1, TENT4B, TENT5A, TENT5D,
TEP1, TESC, TESMIN, TFAP2E, TFB2M, TGFB1I1, TGFBR1, TGFBR2, TGM2, TGOLN2, TGS1, THAP12, THAP4, THAP7, THAP7-AS1, THAP8, THBD, THEM4, THOC1, THOC3, THOC5, THOC7, THSD1P1, THYN1, TIAM1,
TIGD1, TIGD3, TIGD6, TIGD7, TIMM10, TIMM10B, TIMM17B, TIMM29, TIMM8A, TIMM8B, TIMM9, TIMP2, TIPARP-AS1, TJP2, TK1, TLCD2, TLCD4-RWDD3, TLCD5, TLE1, TLK2, TLL1, TLR1, TLR3, TLR5, TM4SF19,
TM4SF19-DYNLT2B, TM9SF1, TMC5, TMCC2, TMCO1, TMCO4, TMED1, TMED4, TMEFF1, TMEFF2, TMEM106A, TMEM11, TMEM116, TMEM121B, TMEM123, TMEM126B, TMEM127, TMEM128, TMEM129, TMEM130, TMEM131, TMEM138, TMEM139, TMEM143, TMEM147,
TMEM150C, TMEM151A, TMEM158, TMEM167B, TMEM169, TMEM17, TMEM181, TMEM185B, TMEM186, TMEM192, TMEM196, TMEM201, TMEM203, TMEM205, TMEM216, TMEM229B, TMEM234, TMEM243, TMEM25, TMEM250, TMEM35A, TMEM35B, TMEM37, TMEM42, TMEM45A,
TMEM50A, TMEM52, TMEM53, TMEM54, TMEM59L, TMEM60, TMEM61, TMEM63A, TMEM67, TMEM68, TMEM74, TMEM80, TMEM86A, TMEM87A, TMEM91, TMT1A, TMT1B, TMTC2, TMUB2, TMX3, TNFAIP8, TNFRSF10A-DT, TNFRSF10B, TNFRSF14, TNFRSF19,
TNFRSF1B, TNIK, TNK2, TNRC6A, TNRC6B, TNS2, TOB2P1, TOMM6, TOMM70, TONSL, TOP3A, TOR1AIP1, TP53INP1, TP53INP2, TP53TG1, TP73, TPGS1, TPK1, TPR, TPRA1, TPRN, TRAF1, TRAF3IP2, TRAF3IP2-AS1, TRAF5,
TRAK2, TRAPPC13, TRAPPC2B, TRAPPC2L, TRAPPC3, TRAPPC4, TRERF1, TRIL, TRIM28, TRIM32, TRIM41, TRIM45, TRIM47, TRIM62, TRIM7, TRMO, TRMT5, TRPA1, TRPC1, TRPC3, TSC2, TSEN34, TSG101, TSGA10, TSPAN33,
TSPAN4, TSPYL2, TSPYL3, TSR3, TSSK3, TSTD2, TTBK2, TTC13, TTC22, TTC23L, TTC28, TTC29, TTC32, TTC38, TTC9, TTLL11, TTLL13, TTLL5, TTLL7, TTLL9, TTPA, TTYH2, TUBA1B, TUBA4B, TUBA8,
TUBB2A, TUBB4A, TUBB6, TUBG1, TUBGCP2, TUBGCP4, TUBGCP6, TUFM, TUT1, TVP23B, TWIST1, TXLNA, TXNIP, TXNL4B, TYK2, TYMS, TYMSOS, TYW1, TYW1B, TYW5, U2AF1L4, U2AF2, UAP1L1, UBA7, UBAC2,
UBAP2L, UBE2A, UBE2D3, UBE2D4, UBE2E2, UBE2Q2, UBE2S, UBE3C, UBL5, UBLCP1, UBN2, UBR1, UBR4, UBXN8, UFL1, UFSP1, UGCG, ULBP3, ULK1, UMPS, UNC13A, UNC45A, UNC50, UNC5A, UNC5D,
UNC80, UNK, UPF2, UPP1, UQCR10, UQCR11, UQCRC2, URGCP, URGCP-MRPS24, USE1, USP18, USP2, USP34, USP35, USP49, USP5, USP51, UST, UTP15, UTP4, UTS2B, VAMP4, VASH1, VASN, VAV3,
VEGFA, VEZT, VIRMA, VLDLR, VMA12, VMA22, VPS11, VPS13B, VPS16, VPS26B, VPS26C, VPS28, VPS33A, VPS35, VPS50, VPS53, VRK3, VSTM5, VTI1A, VWA1, VWA3B, VWA8, VXN, WARS2, WASF1,
WASH2P, WASHC2EP, WBP1, WBP11, WBP2, WBP4, WDFY3-AS2, WDPCP, WDR11, WDR17, WDR26, WDR33, WDR45, WDR54, WDR62, WDR70, WDR72, WDR73, WDR74, WDR82, WDR89, WHAMMP2, WHAMMP3, WIPF1, WIPF3,
WNK3, WNK4, WNT10A, WNT3, WNT4, WNT5A, WSB2, WWC2, WWC2-AS2, WWTR1-AS1, XAB2, XK, XKR4, XKR6, XKR8, XKR9, XPC, XPO6, XRCC1, YAE1, YAP1, YBX1, YBX2, YIF1A, YIPF1,
YIPF6, YJU2, YPEL1, YPEL2, YRDC, YTHDF2, YWHAH-AS1, YWHAQ, YY1AP1, ZAR1, ZBBX, ZBED3, ZBTB20, ZBTB44, ZBTB45, ZBTB49, ZBTB8B, ZC3H14, ZC3H3, ZCCHC12, ZCCHC14, ZCCHC17, ZCCHC9, ZCWPW1, ZDBF2,
ZDHHC12, ZDHHC14, ZDHHC16, ZDHHC23, ZFAND1, ZFAND3, ZFAND4, ZFP1, ZFP28, ZFP3, ZFP37, ZFP69, ZFPL1, ZFYVE28, ZFYVE9, ZGRF1, ZHX2, ZIC2, ZIK1, ZKSCAN2, ZKSCAN4, ZKSCAN8, ZMAT1, ZMAT4, ZMYND10,
ZMYND11, ZMYND12, ZNF10, ZNF112, ZNF12, ZNF135, ZNF140, ZNF141, ZNF142, ZNF143, ZNF165, ZNF174, ZNF177, ZNF189, ZNF2, ZNF22-AS1, ZNF223, ZNF239, ZNF250, ZNF252P, ZNF252P-AS1, ZNF260, ZNF271P, ZNF285, ZNF286B,
ZNF300, ZNF300P1, ZNF318, ZNF319, ZNF321P, ZNF322, ZNF324B, ZNF333, ZNF334, ZNF335, ZNF33B, ZNF354C, ZNF362, ZNF365, ZNF367, ZNF382, ZNF385B, ZNF391, ZNF395, ZNF397, ZNF408, ZNF414, ZNF417, ZNF420, ZNF428,
ZNF431, ZNF432, ZNF433, ZNF438, ZNF444, ZNF451, ZNF470, ZNF488, ZNF491, ZNF500, ZNF510, ZNF518B, ZNF524, ZNF525, ZNF527, ZNF529, ZNF547, ZNF559-ZNF177, ZNF565, ZNF566, ZNF570, ZNF571, ZNF573, ZNF581, ZNF582,
ZNF584, ZNF585B, ZNF587, ZNF594, ZNF613, ZNF614, ZNF620, ZNF622, ZNF623, ZNF628, ZNF641, ZNF658, ZNF677, ZNF688, ZNF697, ZNF700, ZNF702P, ZNF710, ZNF711, ZNF717, ZNF724, ZNF74, ZNF740, ZNF75A, ZNF77,
ZNF771, ZNF773, ZNF777, ZNF778, ZNF780B, ZNF781, ZNF782, ZNF784, ZNF787, ZNF791, ZNF793, ZNF81, ZNF829, ZNF837, ZNF84, ZNF843, ZNF845, ZNF853, ZNF875, ZNF879, ZNF883, ZNF890P, ZNG1C, ZNG1E, ZNHIT1,
ZNHIT3, ZNRF2P1, ZNRF2P2, ZP3, ZSCAN12, ZSCAN16, ZSCAN2, ZSCAN22, ZSCAN30, ZSCAN32, ZSWIM2, ZSWIM4, ZSWIM5, ZSWIM7, ZWINT, ZXDA, ZXDB

Gene list: H3K4me3 mammary epithelial cell hg19
